Organism: Homo sapiens
Source: DSigDB
Evidence: PubChem bioassay activity

Targets (1):
- GLS (glutaminase): Potency 14.1254 uM

Compound: ABIETIC ACID
